Phenotype: adult antennal lobe projection neuron VA5 lPN
Species: Drosophila melanogaster
Database: FlyBase phenotype annotations (phenotypic class, or the anatomical structure affected)
Description: Adult uniglomerular antennal lobe projection neuron from the lateral neuroblast (ALl1) dorsal hemilineage with dendrites that mainly innervate antennal lobe glomerulus VA5 (Bates et al., 2020). The axons of these neurons innervate the lateral horn. There are around three of these per hemisphere, they fasciculate with the medial antennal lobe tract and they are cholinergic (Bates et al., 2020).
Identifier: FBbt:00067366
Synonyms: VA5 lPN; VA5_lPN
Parent terms: is a adult uniglomerular antennal lobe projection neuron lPN; is a Notch OFF hemilineage secondary neuron; is a adult olfactory projection neuron; is a antennal lobe projection neuron to mushroom body; is a adult antennal lobe projection neuron to lateral horn; is a adult cholinergic neuron; is a medial antennal lobe tract projection neuron

Genes whose perturbation gives this phenotype (2):
- ct (cut): ct<C145> (somatic clone) PMID:17276922; ct<db3> PMID:17276922
- tup (tailup): tup<isl-1> (somatic clone) PMID:17276922; tup<1> PMID:17276922
